# AGAP9

Organism: Homo sapiens
Source: miEAA, miRTarBase mature

microRNAs (83):
hsa-miR-122-5p, hsa-miR-1257, hsa-miR-1273h-5p, hsa-miR-1295b-5p, hsa-miR-143-5p, hsa-miR-149-3p, hsa-miR-1827, hsa-miR-1910-3p, hsa-miR-1912-3p, hsa-miR-203b-3p, hsa-miR-216a-5p, hsa-miR-2467-3p, hsa-miR-30b-3p, hsa-miR-30c-1-3p, hsa-miR-30c-2-3p, hsa-miR-3122, hsa-miR-3135b, hsa-miR-3163, hsa-miR-3622b-5p, hsa-miR-3650, hsa-miR-3652, hsa-miR-3671, hsa-miR-3675-3p, hsa-miR-3689a-3p, hsa-miR-3689b-3p,
hsa-miR-3689c, hsa-miR-3714, hsa-miR-377-5p, hsa-miR-3913-5p, hsa-miR-3929, hsa-miR-4257, hsa-miR-4267, hsa-miR-4293, hsa-miR-4317, hsa-miR-4430, hsa-miR-4434, hsa-miR-4478, hsa-miR-4485-5p, hsa-miR-450a-1-3p, hsa-miR-4516, hsa-miR-4537, hsa-miR-455-3p, hsa-miR-4649-3p, hsa-miR-4684-5p, hsa-miR-4722-5p, hsa-miR-4728-5p, hsa-miR-4768-3p, hsa-miR-4790-3p, hsa-miR-4802-3p, hsa-miR-485-5p,
hsa-miR-504-3p, hsa-miR-521, hsa-miR-5583-3p, hsa-miR-5693, hsa-miR-5698, hsa-miR-5703, hsa-miR-605-3p, hsa-miR-6086, hsa-miR-6499-3p, hsa-miR-6511a-5p, hsa-miR-6513-5p, hsa-miR-6516-5p, hsa-miR-665, hsa-miR-6736-3p, hsa-miR-6771-3p, hsa-miR-6779-5p, hsa-miR-6780a-5p, hsa-miR-6785-5p, hsa-miR-6787-3p, hsa-miR-6788-5p, hsa-miR-6799-5p, hsa-miR-6808-5p, hsa-miR-6849-3p, hsa-miR-6883-5p, hsa-miR-6884-5p,
hsa-miR-6893-5p, hsa-miR-7106-5p, hsa-miR-7158-3p, hsa-miR-7160-5p, hsa-miR-7977, hsa-miR-887-5p, hsa-miR-9-5p, hsa-miR-940
